Organism: Danio rerio
Source: FishEnrichr library GO Molecular Function 2018
Set type: genes annotated to a Gene Ontology molecular function

Genes (60):
- acp5a (acid phosphatase 5, tartrate resistant a)
- acp5b (acid phosphatase 5, tartrate resistant b)
- cdc25d (cell division cycle 25 homolog d)
- ctdnep1a (CTD nuclear envelope phosphatase 1a)
- ctdnep1b (CTD nuclear envelope phosphatase 1b)
- ctdsp1 (CTD small phosphatase 1)
- ctdsp2 (CTD small phosphatase 2)
- ctdspl2a (CTD (carboxy-terminal domain, RNA polymerase II, polypeptide A) small phosphatase like 2a)
- ctdspl2b (CTD small phosphatase like 2b)
- ctdspl3 (CTD (carboxy-terminal domain, RNA polymerase II, polypeptide A) small phosphatase like 3)
- ctdspla (CTD small phosphatase like a)
- ctdsplb (CTD small phosphatase like b)
- dusp6 (dual specificity phosphatase 6)
- enoph1 (enolase-phosphatase 1)
- ephx2 (epoxide hydrolase 2, cytoplasmic)
- hdhd2 (haloacid dehalogenase like hydrolase domain containing 2)
- inpp5b (inositol polyphosphate-5-phosphatase B)
- lhpp (phospholysine phosphohistidine inorganic pyrophosphate phosphatase)
- LOC794598
- lpin1a (lipin 1a)
- minpp1a (multiple inositol-polyphosphate phosphatase 1a)
- minpp1b (multiple inositol-polyphosphate phosphatase 1b)
- nt5c3a (5'-nucleotidase, cytosolic IIIA)
- ocrl (OCRL inositol polyphosphate-5-phosphatase)
- pdxp (pyridoxal (pyridoxine, vitamin B6) phosphatase)
- pgp (phosphoglycolate phosphatase)
- phospho1 (phosphoethanolamine/phosphocholine phosphatase 1)
- phospho2 (phosphatase, orphan 2)
- plpp1a (phospholipid phosphatase 1a)
- plpp2a (phospholipid phosphatase 2a)
- plpp2b (phospholipid phosphatase 2b)
- plpp3 (phospholipid phosphatase 3)
- plpp4 (phospholipid phosphatase 4)
- plpp5 (phospholipid phosphatase 5)
- plppr1 (phospholipid phosphatase related 1)
- plppr2a (phospholipid phosphatase related 2a)
- plppr2b (phospholipid phosphatase related 2b)
- plppr3a (phospholipid phosphatase related 3a)
- plppr3b (phospholipid phosphatase related 3b)
- plppr4a (phospholipid phosphatase related 4a)
- plppr5a (phospholipid phosphatase related 5a)
- plppr5b (phospholipid phosphatase related 5b)
- ppap2d (phosphatidic acid phosphatase type 2D)
- ppm1f (protein phosphatase, Mg2+/Mn2+ dependent, 1F)
- ppm1h (protein phosphatase, Mg2+/Mn2+ dependent, 1H)
- psph (phosphoserine phosphatase)
- ptena (phosphatase and tensin homolog A)
- ptenb (phosphatase and tensin homolog B)
- ptpmt1 (protein tyrosine phosphatase mitochondrial 1)
- ptpn11a (protein tyrosine phosphatase non-receptor type 11a)
- ptpn11b (protein tyrosine phosphatase non-receptor type 11b)
- pudp (pseudouridine 5'-phosphatase)
- pxylp1 (2-phosphoxylose phosphatase 1)
- sacm1la (SAC1 like phosphatidylinositide phosphatase a)
- sacm1lb (SAC1 like phosphatidylinositide phosphatase b)
- si:ch73-21k16
- timm50 (translocase of inner mitochondrial membrane 50 homolog (S. cerevisiae))
- ubash3ba (ubiquitin associated and SH3 domain containing Ba)
- ubash3bb (ubiquitin associated and SH3 domain containing Bb)
- zgc:123305 (zgc:123305)

Set: phosphatase activity (GO:0016791)
